# regulation of synaptic signaling by nitric oxide

Organism: Mus musculus
Source: Gene Ontology annotations
Aspect: biological process
Evidence codes: ISO sequence orthology

Any process that modulates the frequency, rate or extent of synaptic signaling by nitric oxide.

Genes annotated directly (2):
- Ror2 (receptor tyrosine kinase-like orphan receptor 2): involved in, ISO
- Wnt5a (WNT family member 5A): involved in, ISO

Identifier: GO:0150045
Parent terms: is a regulation of cell communication; is a regulation of signaling
Regulates: regulates synaptic signaling by nitric oxide
